# erythropoietic protoporphyria

Organism: Rattus norvegicus
Source: Rat Genome Database disease ontology annotations
Evidence codes: ISO sequence orthology; ISS sequence or structural similarity

An acute porphyria characterized by a deficiency in the enzyme ferrochelatase, leading to abnormally high levels of protoporphyrin in the tissue.

Genes annotated directly (6):
- Ereg (epiregulin): ISO from CTD PMID:19267999
- Areg (amphiregulin): ISO from CTD PMID:19267999
- Btc (betacellulin): ISO from CTD PMID:19267999
- Abcg2 (ATP binding cassette subfamily G member 2): ISS from MouseDO
- Fech (ferrochelatase): ISO from CTD PMID:10464147; ISO PMID:10942404; ISO PMID:19787086; 4 more
- Abcb6 (ATP binding cassette subfamily B member 6): ISO from ClinVar PMID:25741868

Further genes annotated to more specific terms (2):
Alas2, Clpx

Identifier: DOID:13270
Synonyms: EPP; erythrohepatic protoporphyria; erythropoietic protoporphyrias; Ferrochelatase Deficiencies; Ferrochelatase Deficiency; Heme Synthetase Deficiencies
Parent terms: is a acute porphyria; is a Hepatic Porphyrias
Child terms with annotated genes: Erythropoietic Protoporphyria 1 (2); Erythropoietic Protoporphyria, X-Linked Dominant (1); Erythropoietic Protoporphyria 2 (2)
